# SIPA1 (signal-induced proliferation-associated 1)

Organism: Homo sapiens
Source: TransmiR v3, ChIP-seq

Level 1: binding at a predicted promoter (2):
hsa-mir-12136 hsa-mir-676

Level 2: binding at a promoter supported by high-throughput data (1):
hsa-mir-4485
